Organism: Macaca mulatta
Source: Gene Ontology annotations
Aspect: molecular function
Evidence codes: IBA biological aspect of ancestor; IEA electronic annotation

Genes annotated directly (2):
- SLC16A3 (solute carrier family 16 member 3): enables, IBA; IEA
- SLC16A1 (solute carrier family 16 member 1): enables, IBA; IEA

GO term: lactate:proton symporter activity
Enables the transfer of a solute or solutes from one side of a membrane to the other according to the reaction: lactate (out) + H+ (out) = lactate (in) + H+ (in).
Identifier: GO:0015650
Synonyms: lactate:hydrogen porter activity; lactate:hydrogen symporter activity; lactate:proton porter activity
Parent terms: is a lactate transmembrane transporter activity; is a solute:proton symporter activity; is a secondary active monocarboxylate transmembrane transporter activity
